Organism: Homo sapiens
Source: miEAA, miRWalk GO mature

microRNAs (1):
hsa-miR-335-5p

microRNA set: GO0031013 troponin i binding
